Large Face
Homo sapiens, Harmonizome dataset DisGeNET Gene-Phenotype Associations

Link: https://www.disgenet.org/browser/0/1/0/C2748652
Set type: phenotype
Association: gene-phenotype associations curated from genetic association studies
Measurement: genetic association by data aggregation from genome-wide association and other genetic association studies

Genes (10):
- AGA (aspartylglucosaminidase)
- CLCF1 (cardiotrophin like cytokine factor 1)
- CRLF1 (cytokine receptor like factor 1)
- DEAF1 (DEAF1 transcription factor)
- FLII (FLII actin remodeling protein)
- HRAS (HRas proto-oncogene, GTPase)
- IDUA (alpha-L-iduronidase)
- IQSEC2 (IQ motif and Sec7 domain ArfGEF 2)
- PEX13 (peroxisomal biogenesis factor 13)
- RAI1 (retinoic acid induced 1)
